permanent neonatal diabetes mellitus
Mus musculus, Rat Genome Database disease ontology annotations

A neonatal diabetes that has material basis in homozygous mutation in the glucokinase gene (GCK), heterozygous mutation in the KCNJ11 and INS genes, or by heterozygous or homozygous mutation in the ABCC8 gene.

Identifier: DOID:0060639
Synonyms: PDMI; permanent diabetes mellitus, of infancy; permanent neonatal diabetes mellitus (PNDM); PNDM
Parent terms: is a autosomal dominant disease; is a autosomal recessive disease; is a neonatal diabetes mellitus
Child terms with annotated genes: Permanent Neonatal Diabetes Mellitus 1 (3); Permanent Neonatal Diabetes Mellitus 3 (1); Permanent Neonatal Diabetes Mellitus 4 (1); Permanent Neonatal Diabetes Mellitus, with Cerebellar Agenesis (1); Permanent Neonatal Diabetes Mellitus 2 (1)
Evidence codes: IAGP association of genotype and phenotype; ISO sequence orthology

Genes annotated directly (11):
- Tcf4 (transcription factor 4): ISO from ClinVar PMID:25741868
- Lig1 (ligase I, DNA, ATP-dependent): ISO from ClinVar PMID:25741868
- Kcnj11 (potassium inwardly rectifying channel, subfamily J, member 11): IAGP from MouseDO; ISO from ClinVar PMID:10049691; ISO from ClinVar PMID:11318841; 2 more
- Ins2 (insulin II): IAGP from MouseDO; ISO from ClinVar PMID:20133622
- Gck (glucokinase): ISO from CTD; ISO from ClinVar PMID:10426385; ISO from ClinVar PMID:11508276
- Glis3 (GLIS family zinc finger 3): ISO from ClinVar PMID:25741868
- Slc29a3 (solute carrier family 29 (nucleoside transporters), member 3): ISO from ClinVar PMID:25741868
- Slc19a2 (solute carrier family 19 (thiamine transporter), member 2): ISO from ClinVar PMID:10874303
- Abcc8 (ATP-binding cassette, sub-family C member 8): ISO from ClinVar PMID:10204114; ISO from ClinVar PMID:16613899
- Ptf1a (pancreas specific transcription factor, 1a): ISO from ClinVar PMID:25741868
- Kmt2d (lysine (K)-specific methyltransferase 2D): ISO from ClinVar PMID:25741868
